Organism: Homo sapiens
Source: DGIdb

Targets (6):
- APAF1 (apoptotic peptidase activating factor 1): DTC
- APOBEC3G (apolipoprotein B mRNA editing enzyme catalytic subunit 3G): DTC
- GLP1R (glucagon like peptide 1 receptor): DTC
- IDH1 (isocitrate dehydrogenase (NADP(+)) 1): DTC
- POLI (DNA polymerase iota): DTC
- USP1 (ubiquitin specific peptidase 1): DTC

Compound: SCOULERINE
